Organism: Mus musculus
Source: miEAA, GO Annotations indirect mature

microRNAs (2):
- mmu-miR-301b-3p
- mmu-miR-541-5p

microRNA set: positive regulation of adaptive immune memory response (GO:1905676)
